lipopolysaccharide immune receptor activity (GO:0001875)
Homo sapiens, miEAA, GO Annotations indirect mature

microRNAs (46):
hsa-let-7b-5p, hsa-let-7i-5p, hsa-miR-1-3p, hsa-miR-101-5p, hsa-miR-105-5p, hsa-miR-106a-3p, hsa-miR-106b-5p, hsa-miR-143-3p, hsa-miR-1468-3p, hsa-miR-146a-5p, hsa-miR-146b-5p, hsa-miR-154-5p, hsa-miR-181b-2-3p, hsa-miR-185-5p, hsa-miR-19a-3p, hsa-miR-19b-3p, hsa-miR-21-5p, hsa-miR-223-3p, hsa-miR-23a-5p, hsa-miR-26b-5p, hsa-miR-3121-5p, hsa-miR-324-5p, hsa-miR-335-5p, hsa-miR-3610, hsa-miR-3658,
hsa-miR-4279, hsa-miR-450b-5p, hsa-miR-4659a-3p, hsa-miR-4659b-3p, hsa-miR-4694-3p, hsa-miR-4698, hsa-miR-4738-3p, hsa-miR-4742-3p, hsa-miR-501-5p, hsa-miR-5091, hsa-miR-526b-5p, hsa-miR-548g-3p, hsa-miR-5739, hsa-miR-6077, hsa-miR-615-3p, hsa-miR-630, hsa-miR-7-5p, hsa-miR-877-3p, hsa-miR-92a-3p, hsa-miR-942-5p, hsa-miR-96-5p
